guanine transport
Rattus norvegicus, Gene Ontology annotations

The directed movement of guanine, 2-amino-6-hydroxypurine, into, out of or within a cell, or between cells, by means of some agent such as a transporter or pore.

Identifier: GO:0015854
Parent terms: is a purine nucleobase transport
Child terms with annotated genes: guanine transmembrane transport (4)
Aspect: biological process
Evidence codes: IBA biological aspect of ancestor; IMP mutant phenotype; TAS traceable author statement

Genes annotated directly (2):
- Slc29a2 (solute carrier family 29 member 2): involved in, IMP PMID:17674371; IBA
- Psd (pleckstrin and Sec7 domain containing): involved in, TAS PMID:15009133

Further genes annotated to more specific terms (3):
- Slc29a1 (solute carrier family 29 member 1)
- Slc29a3 (solute carrier family 29 member 3)
- Slc43a3 (solute carrier family 43, member 3)
